Relations of Homo sapiens SLC49A3 in curated interaction databases, through Pathway Commons

SLC49A3 interacts with CREB3 (BioGRID) [PMID 21516116]; ERGIC3 (IntAct/BioGRID) [PMID 32296183]; RIGI (BioGRID) [PMID 32513696].